larval optic neuroblast
Drosophila melanogaster, Alliance of Genome Resources curated wild-type expression

Neuroblast that delaminates from the optic lobe neuroepithelium during the larval stage (Egger et al., 2007). It generates secondary (adult-specific) optic lobe neurons via asymmetric division (Egger et al., 2007).

Identifier: FBbt:00110571
Parent terms: is a optic neuroblast; part of larval optic anlage

Genes expressed here (12):
- dup (double parked): (wandering third instar larval stage, immunohistochemistry) PMID:16141238
- CycE (Cyclin E): (third instar larval stage, immunohistochemistry) PMID:23792147
- geminin (geminin): (wandering third instar larval stage, immunohistochemistry) PMID:16141238
- NijA (Ninjurin A): (third instar larval stage, immunohistochemistry) PMID:23792147
- RpL30 (Ribosomal protein L30): (third instar larval stage, in situ reporter) PMID:26834020
- scrib (scribble): (third instar larval stage, immunohistochemistry) PMID:23792147
- clu (clueless): (third instar larval stage, in situ reporter) PMID:26834020; (third instar larval stage, immunohistochemistry) PMID:26834020
- dpn (deadpan): (third instar larval stage, immunohistochemistry) PMID:23792147
- RpL10Ab (Ribosomal protein L10Ab): (third instar larval stage, in situ reporter) PMID:26834020
- CycB (Cyclin B): (wandering third instar larval stage, immunohistochemistry) PMID:16141238
- eIF3b (eukaryotic translation initiation factor 3 subunit b): (third instar larval stage, in situ reporter) PMID:26834020
- ey (eyeless): (third instar larval stage, immunohistochemistry) PMID:23792147
